metanephric nephron tubule development
Homo sapiens, Harmonizome dataset GO Biological Process Annotations 2023

The progression of a metanephric nephron tubule over time, from its initial formation to the mature structure. A metanephric nephron tubule is an epithelial tube that is part of the metanephric nephron, the functional part of the metanephros. (Gene Ontology, GO_0072234)

Link: http://amigo.geneontology.org/amigo/term/GO_0072234
Set type: biological process
Association: gene-biological process associations from curated gene annotations
Measurement: association by literature curation

Genes (7):
POU3F3, WNT7B, PAX2, PKD1, OXSR1, PKD2, PAX8
